# cytoskeleton

Organism: Drosophila melanogaster
Source: Gene Ontology annotations
Aspect: cellular component
Further genes annotated only to more specific terms: 470
Evidence codes: IBA biological aspect of ancestor; IDA direct assay; IEA electronic annotation; IMP mutant phenotype; ISS sequence or structural similarity; NAS non-traceable author statement

A cellular structure that forms the internal framework of eukaryotic and prokaryotic cells. The cytoskeleton includes intermediate filaments, microfilaments, microtubules, the microtrabecular lattice, and other structures characterized by a polymeric filamentous nature and long-range order within the cell. The various elements of the cytoskeleton not only serve in the maintenance of cellular shape but also have roles in other cellular functions, including cellular movement, cell division, endocytosis, and movement of organelles.

Genes annotated directly (7):
- Pak (p21-activated kinase): located in, IMP PMID:15581872
- shot (short stop): located in, NAS PMID:10936444; IEA
- Dys (Dystrophin): located in, IDA PMID:16399704; IEA
- Shrm (Shroom): located in, ISS; IEA
- flr (flare): located in, IDA PMID:17565945; IEA
- Akap200 (A kinase anchor protein 200): located in, IDA PMID:10480937; IEA
- Abp1 (Actin binding protein 1): located in, IDA PMID:12975351; IEA

Genes annotated directly: located in, IEA (220):
Sdic2, Arpc4, CG11125, SdicA, unc-104, Sdic3, gukh, Msp300, CG13924, Act88F, Map205, Septin5, Septin2, DCTN2-p50, CG10750, betaTub65B, cmet, Gel, WASp, CG9072, betaTub56D, Syn2, BicD, robl62A, DCTN6-p27,
form3, Cp190, capu, sigmar, Lis-1, Sdic1, crb, msps, alpha-Cat, ens, ena, Mer, Myo10A, Pkn, Kif3C, Klp31E, aurB, Dnah3, PICK1, scra, eEF1gamma, CG14106, beta-Spec, Klp54D, Ank,
Arpc3B, CG15395, TTLL5, Cortactin, CG43867, Gas8, Arpc3A, Myo81F, spn-F, pnut, Khc, CG14043, Scgalpha, HSPC300, betaTub85D, Klp3A, SdicC, pigs, Arp53D, betaTub60D, kat80, SCAR, dlg1, Arp6, Eb1,
Patronin, Tao, DCX-EMAP, CG13972, sn, CG7794, Dlic, DCTN5-p25, TTLL6A, Spn, CG17230, SelR, Ank2, parvin, ck, mei-38, Dlc90F, Dhc98D, Ptpmeg, CG32371, alpha-Spec, Tbca, Klp64D, stac, twf,
tsr, jar, pav, CG34347, tau, CG6891, CG14325, Khc-73, Arpc2, sw, ssh, kat-60L1, Abi, CG34107, CG5614, Pez, Klp68D, Tm1, cpa, alphaTub84D, SdicB, Zw10, alphaTub84B, Arp3, Arp8,
btv, robl22E, TTLL4A, alphaTub67C, TTLL3B, Scgdelta, Klp67A, icln, kl-2, ringer, robl, cpb, cora, nod, t-Grip91, CLIP-190, CG14535, Scgbeta, Dhc16F, cos, Rho1, nudE, cib, BBS4, DCTN1-p150,
Arpc1, cana, Moe, Act87E, hook, shi, kst, Act57B, spir, CG18190, CG42366, alphaTub85E, Pax, Kif19A, Spec2, Act5C, DAAM, Mbs, TTLL4B, Syn1, CG32318, PCID2, betaTub97EF, ctp, awd,
rhea, futsch, Cdlc2, Arp1, Arp2, chic, CG15306, Klc, dia, ncd, CG32801, CG16896, Sdic4, chb, Lrch, CG31275, RhoGAP93B, Pldn, Act42A, CG8407, ninaC, Myo28B1, cher, kel, Jupiter,
CG32591, Act79B, sub, jv, Dg, Myo31DF, Grip163, Zasp52, TTLL6B, bnk, CG10834, tacc, CG16984, Dhc64C, TTLL3A, CG17564, fy, Nost, Arpc5, spas

Genes annotated directly: is active in, IBA (16):
Rac1, Kank, CG6059, Dyrk3, CG10252, Rac2, CG5882, CG3588, RhoL, Dyrk2, RhoBTB, Prm, gek, CG7131, Sdb, CG8086

Genes annotated directly: is active in, IBA | located in, IEA (5):
Fhos Rok tmod Vinc hts

Identifier: GO:0005856
Parent terms: is a intracellular membraneless organelle
Child terms with annotated genes: axoneme (91); septin ring (5); actin cytoskeleton (172); microtubule cytoskeleton (459); cortical cytoskeleton (40); septin cytoskeleton (6); ciliary rootlet (2); intermediate filament cytoskeleton (4); investment cone (6); polymeric cytoskeletal fiber (155); presynaptic cytoskeleton (9); spindle matrix (3)
